# PMC9052432-szac008 Suppl Supplementary Table s3.docx-8-MXD3 1 MXD3

Organism: Homo sapiens
Source: Enrichr library Rummagene transcription factors
Set type: gene sets mined from supplementary tables of open-access papers
Resource: https://rummagene.com/

Genes (58):
- DHFR (dihydrofolate reductase)
- FAM111A (FAM111 trypsin like peptidase A)
- PMAIP1 (phorbol-12-myristate-13-acetate-induced protein 1)
- NUF2 (NUF2 component of NDC80 kinetochore complex)
- UBB (ubiquitin B)
- DUT (deoxyuridine triphosphatase)
- RANBP1 (RAN binding protein 1)
- AMER2 (APC membrane recruitment protein 2)
- BUB3 (BUB3 mitotic checkpoint protein)
- KIF20B (kinesin family member 20B)
- GADD45A (growth arrest and DNA damage inducible alpha)
- TYMS (thymidylate synthetase)
- DHFR2 (dihydrofolate reductase 2)
- PCBP4 (poly(rC) binding protein 4)
- OTX2 (orthodenticle homeobox 2)
- NEUROD1 (neuronal differentiation 1)
- SGO2 (shugoshin 2)
- PIMREG (PICALM interacting mitotic regulator)
- SYP (synaptophysin)
- FABP7 (fatty acid binding protein 7)
- KIF23 (kinesin family member 23)
- SOX4 (SRY-box transcription factor 4)
- HES6 (hes family bHLH transcription factor 6)
- ORC6 (origin recognition complex subunit 6)
- NRL (neural retina leucine zipper)
- CENPK (centromere protein K)
- RTKN2 (rhotekin 2)
- SLC38A5 (solute carrier family 38 member 5)
- RRM1 (ribonucleotide reductase catalytic subunit M1)
- PPIA (peptidylprolyl isomerase A)
- TACC3 (transforming acidic coiled-coil containing protein 3)
- PCNA (proliferating cell nuclear antigen)
- HELLS (helicase, lymphoid specific)
- LMNB1 (lamin B1)
- SPCS1 (signal peptidase complex subunit 1)
- VSX1 (visual system homeobox 1)
- TAGLN2 (transgelin 2)
- GADD45G (growth arrest and DNA damage inducible gamma)
- PCLAF (PCNA clamp associated factor)
- CKB (creatine kinase B)
- CDCA5 (cell division cycle associated 5)
- UBE2S (ubiquitin conjugating enzyme E2 S)
- MND1 (meiotic nuclear divisions 1)
- PIK3R1 (phosphoinositide-3-kinase regulatory subunit 1)
- SCG3 (secretogranin III)
- GMNN (geminin DNA replication inhibitor)
- CHODL (chondrolectin)
- ITGB3BP (integrin subunit beta 3 binding protein)
- CCNA2 (cyclin A2)
- PTMA (prothymosin alpha)
- NEUROD4 (neuronal differentiation 4)
- NCAPG (non-SMC condensin I complex subunit G)
- USP1 (ubiquitin specific peptidase 1)
- SIVA1 (SIVA1 apoptosis inducing factor)
- KIFC1 (kinesin family member C1)
- ASF1B (anti-silencing function 1B histone chaperone)
- CRYBG3 (crystallin beta-gamma domain containing 3)
- H1-10 (H1.10 linker histone)

Study: PMC9052432
